Organism: Homo sapiens
Source: Enrichr library Jensen COMPARTMENTS
Set type: proteins located in a subcellular compartment
Resource: http://compartments.jensenlab.org/

Genes (168):
DNAJC5, PLXDC1, CAPNS1, PCLO, GUCA1B, CTBP2, GRM6, CCL7, UNC119, SYNJ1, CDIPT, CPLX3, SRR, ARFGAP3, RGS7, PFN2, TMEM11, CACNA1F, RASD2, GRIK2, RPL34, IQSEC2, NMUR2, VSX1, RIMS1,
CAPZA1, FUS, GTPBP4, IPO5, AMELY, CABP1, TUBGCP2, MOXD1, RAB3A, RGN, CADM1, MADD, SMS, LRRC4, CACNA2D4, GRM2, RGS11, SLC20A2, NTNG2, CCL8, DBNL, COTL1, DPT, GNB3, CYP27A1,
OTOF, ADGRA2, POU4F1, STX3, BRSK1, CA13, PSD, CNGA3, ARR3, VIM, HAND2, TENM1, ASMT, ACTL6A, UNC13A, CABP2, CD14, CTBP1, SYP, PPFIA3, KIF3A, TULP1, CLASP2, CHAT, ATM,
CLRN1, GIN1, GRIA2, TRPM1, WASF1, FEZF1, NRXN1, GRIA4, GET1, GNG13, VSX2, HTRA3, TAGLN2, PPP6C, PPFIA1, SLC17A7, DBT, GPHN, NTF3, IMMP1L, GUCA1A, TRPV1, SHPK, STARD6, CHST15,
REM1, SYN1, RPS19BP1, VEZF1, ELP3, P3H2, GNB5, NGEF, PLEKHB1, DCC, NLGN2, SDCBP, PARD3, EWSR1, FASTK, ITSN1, EARS2, TTLL1, ERBB2, AMELX, FEZF2, TAF8, ANTXR1, AANAT, EPS15,
GNAT1, DPEP1, EIF6, CFAP126, ERAP2, SHANK1, SUMF2, VAPA, DLG4, ARHGEF17, HSF4, IQSEC1, CPT1B, HBM, CLDN14, CPLX4, PDZD11, RCVRN, PTPRF, CABP4, CD248, PHF20, NPHP4, BDNF, LNX1,
CACNA1D, APC, ERC1, BSN, CRB1, RIMS2, CALB2, ERC2, RHO, UNC13B, TRMU, ACTR1B, NYX, NLGN3, DNAAF10, CHCHD5, CALB1, GPR179

Gene set: Presynaptic active zone cytoplasmic component
